Transcription factor: ZNF425 (zinc finger protein 425)
Species: Homo sapiens
Database: ChEA3 tissue library, muscle
Content: genes co-expressed with the factor in samples of this tissue

Co-expressed genes (300):
LINC00933, TRAPPC5, TTLL9, SEC14L3, RP11-597G23.1, NAP1L6P, PDILT, PCDH11Y, FBXO48, CYP2B6, IARS2P1, ETFB, PABPC1P12, PRMT8, PLA2G4D, UGT2A1, RP11-809N15.3, CCDC127, LRTOMT, PGM5P2, SLC12A3, TAF1L, SKINT1L, PIWIL3, SLC22A11,
PNPLA1, MZB1, C4orf17, KCTD18, FBXW10, HSD11B1L, EXD1, CDHR4, ZIK1P1, TBC1D29P, MOBP, AL354828.1, CFAP68, STK3, AIPL1, MDH1B, DNM1P46, SCN2A, ZDHHC24, RNASEL, L2HGDH, SAG, RP11-209M4.1, CLN3, TMC1,
NAGPA, AXDND1, PIWIL1, MTCO1P25, GOLGA6L22, STPG1, SFTPB, ZNF365, C12orf60, OFCC1, SAMD7, PRORY, ABCA17P, AGBL2, TMPRSS3, SLC5A5, KCTD19, PINLYP, SLC7A14, SLC19A4P, ADAM29, TMEM232, SLC13A5, ABCA13, GEMIN6,
RILPL2, WDR31, DZANK1, MYT1L, PSG6, C12orf43, NIM1K, AC008132.13, EFCAB11, AC092646.1, PSMG4, SRRM4, PXMP4, TRPM1, RNFT2, SNTG1, MAB21L3, CPB1, CYP7A1, SYT5, AOX3P, TMEM239, A1BG, PCDHB1, WDR87,
NPAP1P3, IDO2, LYPD5, POTEC, MC2R, BRS3, CUBNP1, C15orf40, METTL21A, AC009299.4, RP13-130D24.1, GABRG3, SLC38A9, BEND6, THUMPD1, NANOGP1, SLC9B1P4, CA6, MGMT, NLRP5, ZNF843, CHIAP2, TMEM192, RP11-626K17.5, RP11-805L22.2,
LDLRAD1, IL12B, OR4G3P, AC007040.11, PABPC1P13, GPR12, RP11-331G2.6, FAM110D, PPIAL4G, REXO1L1P, HRG, ANKRD7, ZNHIT1, MRNIP, RFX4, ZNF396, ZBTB3, VN2R3P, TMEM17, IL23R, ADAD1, RNF223, PGA3, ACTL11P, RP1-274L7.4,
RP11-74M13.4, DCDC1, TERB2, DNAH7, SPATA31D5P, CFAP299, OLA1P2, HHLA1, ZNHIT3, ASIC5, ZNF284, PACRGL, GOLGA8F, AMER2, PSG7, MTND1P10, BBS5, SSX3, HCFC2P1, RP11-557C9.1, HYDIN, NPB, RP11-526D8.7, RP11-341D18.2, MTND2P12,
AC008565.1, ZNF72BP, TCTN1, TEX13C, RP4-551E13.2, NME7, PSG8, TMEM68, ABC7-42418200C9.1, NOS2P3, C1orf141, ZNF285, HECW1, TBCC, NUDT9, AC018717.2, C8orf74, SLC25A3P1, GABRA1, TBC1D8B, PARP15, NIBAN3, AC005281.1, ARHGAP42P5, GNRHR2,
BCAS4, SH2D3A, CFAP54, CTB-95D12.1, OR52A1, ZNF771, SLC9A4, CYLC1, CFHR4, SPINK9, ZNF225, RP5-828K20.1, CALB1, POU2AF1, FAM9B, TOPAZ1, RGSL1, AC105342.1, ARIH2OS, PCSK5, PSMD9, DCAF8L2, C4orf36, MYO15A, HORMAD2,
TRUB2, NUPR1, NLRP13, OR7D2, VRK3, KIF6, WBP2NL, SLC22A25, ASB3, ATP5MGL, GRM7, MAS1, ROCK1P1, TCEANC2, TMEM212, CYSLTR1, OR5T3, OR11A1, GDPGP1, GP2, GOLGA6A, ZNF585A, SSX6P, OR2H1, CYP8B1,
MUC7, SPATA33, RASEF, DNAAF1, GRAMD4P3, IQCF3, SLC26A8, DUX4L26, WNT9B, THAP12P5, USP8P1, TMEM45A, MIA2, ZNF355P, TPD52L3, GABRR3, KSR2, FTO, RP11-44F14.1, ABCC13, OPA3, RP11-241F15.3, BORCS8, ANKRD31, CSMD3,
RP11-391J13.1, SERTAD4BP, CYP2C9, AC068044.1, NKAP, CTD-2542C24.2, MR1, HSFY1P1, FCRL4, CCL28, ORC4, GABRG1, SCGB3A2, ST8SIA3, FMO10P, GALNTL5, AC136289.1, SLCO1A2, TMCO5A, GFI1B, ZSCAN22, RP1-172B20.6, CHST12, COL6A5, GLIPR1L2
